Organism: Homo sapiens
Source: Gene Ontology annotations
Aspect: molecular function
Evidence codes: EXP inferred from experiment; IBA biological aspect of ancestor; IDA direct assay; IEA electronic annotation

Genes annotated directly (4):
- AK3: enables, IDA PMID:11485571; EXP PMID:218813; IEA; IBA
- AK4: enables, IDA PMID:19766732
- AK4P3: enables, IEA
- AK9: enables, IEA

Shown not to apply (1):
- AK4 : enables, IDA PMID:11485571

GO term: nucleoside triphosphate adenylate kinase activity
Catalysis of the reaction: nucleoside triphosphate + AMP = nucleoside diphosphate + ADP.
Identifier: GO:0046899
Synonyms: nucleoside triphosphate-adenosine monophosphate transphosphorylase activity; nucleoside-triphosphate-adenylate kinase activity
Parent terms: is a phosphotransferase activity, phosphate group as acceptor; is a nucleobase-containing compound kinase activity
